Organism: Mus musculus
Source: miEAA, GO Annotations indirect mature

microRNAs (3):
mmu-miR-181a-5p mmu-miR-223-3p mmu-miR-7b-5p

microRNA set: renal potassium excretion (GO:0036359)
